BORC complex
Homo sapiens, Gene Ontology annotations

A protein complex that is involved in positioning of the lysosome within the cytoplasm and which is composed of BLOC1S1, BLOC1S2, BORCS5, BORCS6, BORCS7, BORCS8, KXD1 and SNAPIN. The BORC complex recruits ARL8 at the cytosolic face of lysosomes and couples them to microtubule plus-end-directed kinesin motors.

Identifier: GO:0099078
Parent terms: is a intracellular protein-containing complex
Aspect: cellular component
Evidence codes: IBA biological aspect of ancestor; IDA direct assay; IPI physical interaction

Genes annotated directly (8):
- BLOC1S1 (biogenesis of lysosomal organelles complex 1 subunit 1): part of, IDA PMID:25898167; IPI PMID:25898167
- BLOC1S2 (biogenesis of lysosomal organelles complex 1 subunit 2): part of, IDA PMID:25898167; IPI PMID:25898167; IBA
- BORCS5 (BLOC-1 related complex subunit 5): part of, IDA PMID:25898167; IPI PMID:25898167; IBA
- BORCS6 (BLOC-1 related complex subunit 6): part of, IDA PMID:25898167; IPI PMID:25898167; IBA
- BORCS7 (BLOC-1 related complex subunit 7): part of, IDA PMID:25898167; IPI PMID:25898167; IBA
- BORCS8 (BLOC-1 related complex subunit 8): part of, IDA PMID:25898167; IPI PMID:25898167; IBA
- KXD1 (KxDL motif containing 1): part of, IDA PMID:25898167; IPI PMID:25898167; IBA
- SNAPIN (SNAP associated protein): part of, IDA PMID:25898167; IPI PMID:25898167
